Phenotype: third posterior wing cell
Species: Drosophila melanogaster
Database: FlyBase phenotype annotations (phenotypic class, or the anatomical structure affected)
Description: Most posterior wing cell (intervein) region - from wing vein L5 to the posterior wing margin (Ferris, 1950; Lindsley and Zimm, 1992). Wing vein L6 marks the proximal boundary (Lindsley and Zimm, 1992).
Identifier: FBbt:00004776
Synonyms: 3rd posterior cell
Parent terms: is a posterior wing cell

Genes whose perturbation gives this phenotype (4):
- gbb (glass bottom boat): gbb<1> PMID:9636086; gbb<4> PMID:9636086
- net (net): net<U87>; net<B27>; net<Z14>; 1 more
- puff (puff): puff<1>
- pyp (polyphene): pyp<1>
